Disease: autosomal recessive sensory neuropathy with spastic paraplegia
Species: Rattus norvegicus
Database: Alliance of Genome Resources disease annotations
Description: A hereditary sensory and autonomic neuropathy that has material basis in homozygous mutation in the CCT5 gene on chromosome 5p15.2.
Identifier: DOID:0061188
Synonyms: CCT5-RELATED DISORDER; HEREDITARY SENSORY AND AUTONOMIC NEUROPATHY WITH SPASTIC PARAPLEGIA
Parent terms: is a hereditary sensory and autonomic neuropathy; is a autosomal recessive disease; is a motor peripheral neuropathy
Evidence codes: IEA electronic annotation

Associated genes (1):
- Cct5 (chaperonin containing TCP1 subunit 5): implicated via orthology, IEA based on CCT5 (Hsa)
